microRNA set: monocyte differentiation (GO:0030224)
Species: Rattus norvegicus
Database: miEAA, GO Annotations indirect mature

microRNAs (6):
rno-miR-150-5p, rno-miR-29b-3p, rno-miR-29a-3p, rno-miR-203a-3p, rno-miR-27a-5p, rno-miR-122-5p
